BIOCARTA_BAD_PATHWAY
Homo sapiens, MSigDB 2026.2.Hs, BioCarta pathways

Regulation of BAD phosphorylation. The function of the pro-apoptotic molecule BAD is regulated by phosphorylation of three sites (ser 112,136 and 155). Phosphorylation at these sites results in loss of the ability of BAD to heterodimerize with the survival proteins BCL-XL or BCL-2. Phosphorylated BAD binds to 14-3-3 and is sequestered in the cytoplasm. While ser-136 phosphorylation is concordant with the activation of Akt, Ser-112 phosphorylation requires activation of the Ras-MAPK pathway. BAD Ser 155 was found to be a major site of phosphorylation induced following stimulation by growth factors and prevented by protein kinase A inhibitors.

Members (25):
- ADCY1 (adenylate cyclase 1)
- AKT1 (AKT serine/threonine kinase 1)
- BAD (BCL2 associated agonist of cell death)
- BAX (BCL2 associated X, apoptosis regulator)
- BCL2 (BCL2 apoptosis regulator)
- CSF2RB (colony stimulating factor 2 receptor subunit beta)
- IGF1 (insulin like growth factor 1)
- IGF1R (insulin like growth factor 1 receptor)
- IL3 (interleukin 3)
- IL3RA (interleukin 3 receptor subunit alpha)
- KIT (KIT proto-oncogene, receptor tyrosine kinase)
- KITLG (KIT ligand)
- MAPK1 (mitogen-activated protein kinase 1)
- MAPK3 (mitogen-activated protein kinase 3)
- PIK3CA (phosphatidylinositol-4,5-bisphosphate 3-kinase catalytic subunit alpha)
- PIK3CG (phosphatidylinositol-4,5-bisphosphate 3-kinase catalytic subunit gamma)
- PIK3R1 (phosphoinositide-3-kinase regulatory subunit 1)
- PRKACB (protein kinase cAMP-activated catalytic subunit beta)
- PRKACG (protein kinase cAMP-activated catalytic subunit gamma)
- PRKAR1A (protein kinase cAMP-dependent type I regulatory subunit alpha)
- PRKAR1B (protein kinase cAMP-dependent type I regulatory subunit beta)
- PRKAR2A (protein kinase cAMP-dependent type II regulatory subunit alpha)
- PRKAR2B (protein kinase cAMP-dependent type II regulatory subunit beta)
- RPS6KA1 (ribosomal protein S6 kinase A1)
- YWHAH (tyrosine 3-monooxygenase/tryptophan 5-monooxygenase activation protein eta)
